Gene set: MP_ABNORMAL_HEART_SEPTUM_MORPHOLOGY
Species: Mus musculus
Database: MSigDB 2026.2.Mm, Mammalian Phenotype Ontology
Description: any structural anomaly of the thin membranous structure between the two heart atria, the atria and the ventricles, or the thick muscular structure between the two heart ventricles
Exact source: MP:0006113

Members (384):
4933434E20Rik, Abl1, Ackr3, Actn2, Actn4, Acvr2b, Adam17, Adam19, Adamts3, Adamts6, Adcy9, Adgrg6, Adgrl2, Agtr2, Aip, Akap12, Aldh1a2, Alpk3, Anks6, Ap2b1, Arhgap29, Arid1a, Arid2, Arl6, Ate1,
Atg16l1, Atp11a, Atp2a2, Auts2, B9d1, B9d2, Baiap2, Baz1b, Bcas3, Bicc1, Bicra, Bmp10, Bmp4, Bmpr2, Brd2, Calr, Capza2, Carm1, Casz1, Cav1, Cav3, Cbx6, Cc2d2a, Ccdc39, Ccn1,
Ccn3, Ccp110, Cep290, Cers1, Cert1, Cfap53, Cfc1, Chd4, Chd7, Chrd, Chtop, Cir1, Ciroz, Cited2, Cmip, Cmtm3, Cntrl, Cog6, Col1a1, Col4a2, Coro1c, Cplane1, Cplane2, Crebbp, Crim1,
Crkl, Csrp3, Cxcl12, Cxcr4, Cybb, Cyp26b1, Cyp51, Daam1, Dand5, Daw1, Dchs1, Dctn5, Ddx3x, Des, Dhrs3, Dhx35, Dnaaf4, Dnah11, Dnah5, Dnai1, Dnm2, Dnmt3b, Dock1, Drc1, Dusp8,
Dvl2, Dvl3, Dync2h1, Ece1, Edn1, Ednra, Efna1, Egln1, Ehbp1l1, Ep300, Epha3, Ephb4, Epo, Epor, Evl, Fam120b, Fat4, Fbln1, Fendrr, Fes, Fgf15, Fgfr2, Fgfrl1, Fkbp1a, Fkbp1b,
Flna, Foxc1, Foxc2, Foxh1, Foxj1, Foxp1, Fras1, Frem2, Fuz, Gas2l2, Gata3, Gata4, Gata5, Gbe1, Gbx2, Gja1, Gja5, Gldc, Glyr1, Gpc3, Grk2, Gys1, H13, Hand1, Hand2,
Hand2os1, Hat1, Hdac2, Hectd1, Heg1, Hexim1, Hey2, Hhex, Hic2, Hoxa1, Hoxa3, Hoxb4, Hsd17b7, Hspb8, Idua, Ift140, Ift172, Ift25, Ift27, Ift74, Ift88, Igf2, Igf2r, Il6, Ins2,
Jag1, Jarid2, Jmjd6, Jun, Jup, Kat6a, Kctd15, Kdm1a, Kdm6a, Kif7, Klf3, Klk1, Lama5, Lbx1, Lefty1, Lefty2, Lin28a, Loxl2, Lrp1, Lrp2, Ltbp1, Ltbp4, Luzp1, Ly6e, Mapk7,
Matr3, Mecom, Megf8, Meis1, Meis2, Men1, Mgrn1, Mir1a-2, Mks1, Mmachc, Mmp21, Mmp9, Morc2a, Mosmo, Mrgprd, Mrtfb, Mybphl, Mycn, Myh10, Myl2, Mylk3, Naca, Nat8f5, Ncor2, Ndst1,
Nek8, Nf1, Nfatc1, Nipbl, Nkx2-5, Nodal, Nos3, Npat, Nprl3, Nr1d2, Nrp1, Nsd2, Ntf3, Ntrk3, Nxn, Odad2, Opa3, Osr1, Otud6b, Otud7b, Ovol2, Parva, Pax3, Pax9, Pbrm1,
Pbx1, Pcnt, Pcsk5, Pcsk6, Pdgfra, Pdgfrb, Pdlim3, Pdpn, Pds5a, Pds5b, Pdzk1, Pepd, Pgap2, Phc1, Pierce1, Pigv, Pip5k1c, Pitx2, Pkd1, Pkd2, Plagl1, Plvap, Plxnd1, Pmm2, Pnn,
Pnpla2, Pogz, Polb, Pparg, Ppp1r13l, Ppp2r5c, Prdm1, Prickle1, Prrc2b, Psen1, Psme4, Psph, Ptcd1, Ptk7, Ptpn11, Qrich1, Qsox1, Raf1, Rala, Rap1gds1, Rbpms, Rdh10, Rere, Rfx3, Ripply3,
Rnf4, Robo1, Ror2, Rpgrip1l, Rpl5, Rxra, Ryr1, Ryr2, Sall4, Scn8a, Scube3, Sema3c, Sema3d, Setd5, Sh3pxd2a, Sh3pxd2b, Shroom3, Sinhcaf, Sirt1, Slc39a4, Slc39a8, Slc5a7, Slc7a7, Slit2, Slit3,
Smad6, Smad7, Smarca4, Smarcd3, Smg9, Smyd1, Snx17, Sos1, Sox11, Sox4, Sptbn1, Srsf10, Ssr1, Ssr2, Sufu, Syt1, Tab1, Taco1, Tbc1d32, Tbx1, Tbx20, Tbx3, Tbx5, Tcf7l2, Tctn2,
Tent5c, Tfap2a, Tgfb2, Tgfbr3, Thbs1, Tll1, Tmem67, Tnni3, Traf6, Trappc10, Trappc9, Trim45, Trip11, Trp53bp2, Tulp4, Txnrd2, Vangl2, Vcam1, Vcan, Vegfa, Wdfy3, Wdpcp, Wdr11, Wnt5a, Xirp2,
Xpnpep1, Ywhae, Zbtb14, Zfp366, Zfpm2, Zic2, Zic3, Zmynd11, Zswim8
